Relations of Homo sapiens KIRREL1 in curated interaction databases, through Pathway Commons

KIRREL1 interacts with ABTB2 (BioGRID) [PMID 33961781]; ACVR2B (BioGRID) [PMID 33961781]; AFDN (BioGRID) [PMID 34079125]; ANTXR1 (IntAct/BioGRID) [PMID 26186194, 28514442, 33961781]; AQP3 (BioGRID) [PMID 33961781]; ARF6 (BioGRID) [PMID 34079125, 35844135]; ARL11 (BioGRID) [PMID 35844135]; ARL14 (BioGRID) [PMID 35844135]; ARL4C (BioGRID) [PMID 35844135]; ATG16L1 (BioGRID) [PMID 37689310]; BMI1 (IntAct) [PMID 34316702]; BTBD8 (BioGRID) [PMID 33961781]; C11orf52 (BioGRID) [PMID 34079125]; CACNG7 (BioGRID) [PMID 33961781]; CAV1 (BioGRID) [PMID 34079125]; CCKBR (IntAct/BioGRID) [PMID 28514442, 33961781]; CD79B (IntAct/BioGRID) [PMID 28514442, 33961781]; CDC42 (BioGRID) [PMID 31871319]; CFTR (IntAct) [PMID 36012204]; CLDN4 (BioGRID) [PMID 36237976]; CLEC4A (BioGRID) [PMID 33961781]; CPA5 (IntAct/BioGRID) [PMID 28514442, 33961781]; CTDSPL (IntAct/BioGRID) [PMID 27880917]; CXADR (BioGRID) [PMID 34079125]; DCAF4 (BioGRID) [PMID 37689310].
KIRREL1 interacts with DGCR2 (BioGRID) [PMID 33961781]; DIRAS3 (BioGRID) [PMID 34079125]; DNAJC5 (BioGRID) [PMID 33957083]; DTX2 (BioGRID) [PMID 35198878]; DUOXA2 (BioGRID) [PMID 33961781]; EBAG9 (BioGRID) [PMID 34079125]; EPHA7 (IntAct/BioGRID) [PMID 35384245]; FCN3 (BioGRID) [PMID 33961781]; FLOT1 (BioGRID) [PMID 34079125]; GJA1 (BioGRID) [PMID 34079125]; GJD3 (BioGRID) [PMID 34079125]; GPRC5B (BioGRID) [PMID 33961781]; GRB2 (IntAct/BioGRID/HPRD) [PMID 12424224, 21706016]; HLA-DPA1 (IntAct/BioGRID) [PMID 26186194, 28514442]; HNRNPH1 (BioGRID) [PMID 26760575]; HRAS (IntAct/BioGRID) [PMID 30194290]; IL13RA2 (IntAct/BioGRID) [PMID 28514442, 33961781]; KCNJ2 (IntAct) [PMID 32541000]; KCNK3 (IntAct) [PMID 36012204]; KLHL10 (IntAct/BioGRID) [PMID 28514442, 33961781]; KRAS (IntAct/BioGRID) [PMID 30194290, 30639242, 34079125]; LAMP1 (BioGRID) [PMID 34079125]; LAMTOR1 (BioGRID) [PMID 34079125]; LATS1 (IntAct/BioGRID) [PMID 24255178, 34079125]; LMBR1L (BioGRID) [PMID 31073040].
KIRREL1 interacts with LYN (BioGRID) [PMID 34079125]; MAGEA8 (BioGRID) [PMID 33961781]; MARCKS (BioGRID) [PMID 34079125]; MAS1 (IntAct/BioGRID) [PMID 28514442]; MGARP (BioGRID) [PMID 33961781]; MYO6 (IntAct/BioGRID) [PMID 29467281]; NAAA (BioGRID) [PMID 33961781]; NEK4 (IntAct/BioGRID) [PMID 25798074]; NHLRC3 (BioGRID) [PMID 33961781]; NPHS1 (BioGRID/HPRD) [PMID 12660326, 12865409]; NPHS2 (HPRD) [PMID 12424224]; NRAS (IntAct/BioGRID) [PMID 30194290, 30639242]; NUPR1 (BioGRID) [PMID 32780723]; OCLN (BioGRID) [PMID 34079125]; PARD3 (BioGRID) [PMID 34079125]; PDZK1 (HPRD) [PMID 12424224]; PICK1 (BioGRID) [PMID 33961781]; PKHD1 (BioGRID) [PMID 34079125]; PRMT6 (IntAct/BioGRID) [PMID 26186194, 28514442, 33961781]; PTH2R (BioGRID) [PMID 33961781]; RAB11A (BioGRID) [PMID 34079125, 37232246]; RAB25 (BioGRID) [PMID 37232246]; RAB2A (BioGRID) [PMID 34079125]; RAB35 (BioGRID) [PMID 34079125]; RAB4A (BioGRID) [PMID 37232246].
KIRREL1 interacts with RAB5A (BioGRID) [PMID 34079125]; RAB5C (BioGRID) [PMID 34079125]; RAC1 (BioGRID) [PMID 31871319]; RAC2 (BioGRID) [PMID 31871319]; RAC3 (BioGRID) [PMID 31871319]; RHOA (BioGRID) [PMID 31871319]; RHOB (BioGRID) [PMID 31871319, 34079125]; RHOC (BioGRID) [PMID 31871319]; RHOD (BioGRID) [PMID 31871319]; RHOF (BioGRID) [PMID 31871319]; RHOG (BioGRID) [PMID 31871319]; RHOH (BioGRID) [PMID 31871319]; RHOJ (BioGRID) [PMID 31871319]; RHOQ (BioGRID) [PMID 31871319]; RHOU (BioGRID) [PMID 31871319]; RHOV (BioGRID) [PMID 31871319]; RND1 (BioGRID) [PMID 31871319]; RND2 (BioGRID) [PMID 31871319]; RND3 (BioGRID) [PMID 31871319]; RNF4 (BioGRID) [PMID 29180619]; RNF43 (BioGRID) [PMID 34702444]; RPS6KA2 (BioGRID) [PMID 31678930]; RYBP (IntAct) [PMID 34316702]; RYK (BioGRID) [PMID 33961781]; SAV1 (IntAct/BioGRID) [PMID 24255178].
KIRREL1 interacts with SDF4 (BioGRID) [PMID 26186194]; SKP2 (IntAct/BioGRID) [PMID 28514442, 33961781]; SLC2A12 (IntAct/BioGRID) [PMID 28514442, 33961781]; SPACA1 (IntAct/BioGRID) [PMID 26186194, 28514442, 33961781]; STX4 (BioGRID) [PMID 34079125]; STX7 (BioGRID) [PMID 34079125]; TACR1 (IntAct/BioGRID) [PMID 28514442, 33961781]; TACR3 (BioGRID) [PMID 33961781]; TBC1D22A (IntAct/BioGRID) [PMID 26186194, 28514442, 33961781]; TGOLN2 (BioGRID) [PMID 35696571]; TJP1 (IntAct/BioGRID/HPRD) [PMID 12578837, 12865409, 22262837]; TMEM17 (IntAct/BioGRID) [PMID 26638075]; TMEM30B (IntAct/BioGRID) [PMID 28514442, 33961781]; TRHDE (IntAct/BioGRID) [PMID 28514442]; UBR3 (BioGRID) [PMID 33961781]; UPK2 (BioGRID) [PMID 33961781]; VIRMA (BioGRID) [PMID 29507755]; ZFPL1 (BioGRID) [PMID 34079125].